Relations of Homo sapiens UFM1 in MSigDB transcription factor motif sets, through Pathway Commons

UFM1 has its expression controlled by ELK1; REPIN1; TCF12.